Organism: Sus scrofa
Source: Gene Ontology annotations
Aspect: biological process
Evidence codes: IEA electronic annotation

Genes annotated directly (3):
- QDPR (quinoid dihydropteridine reductase): involved in, IEA
- MTR (5-methyltetrahydrofolate-homocysteine methyltransferase): involved in, IEA
- GCH1 (GTP cyclohydrolase 1): involved in, IEA

Further genes annotated to more specific terms (21):
MTHFD2, MTHFS, MTHFD1L, MTHFR, MTHFD1, MTHFD2L, ALDH1L2, GGH, SHMT2, PCBD2, TYMS, MTRR, DHFR, SHMT1, A0A8W4FDH0, SLC46A1, SPR, PTS, PCBD1, ALDH1L1, FPGS

GO term: pteridine-containing compound metabolic process
The chemical reactions and pathways involving any compound containing pteridine (pyrazino(2,3-dipyrimidine)), e.g. pteroic acid, xanthopterin and folic acid.
Identifier: GO:0042558
Synonyms: pteridine and derivative metabolic process; pteridine and derivative metabolism; pteridine-containing compound metabolism
Parent terms: is a metabolic process
Child terms with annotated genes: folic acid-containing compound metabolic process (18); pteridine-containing compound biosynthetic process (20); pteridine-containing compound catabolic process (3); tetrahydrobiopterin metabolic process (8)
